# Renal Steatosis

Organism: Homo sapiens
Source: Harmonizome dataset DisGeNET Gene-Disease Associations
Set type: disease
Association: gene-disease associations curated from genetic association studies
Measurement: genetic association by data aggregation from genome-wide association and other genetic association studies

Abnormal fat accumulation in the kidneys. (Human Phenotype Ontology, HP_0000799)

Genes (12):
- APOB (apolipoprotein B)
- LDLRAP1 (low density lipoprotein receptor adaptor protein 1)
- APOE (apolipoprotein E)
- PCK2 (phosphoenolpyruvate carboxykinase 2, mitochondrial)
- ABCG5 (ATP binding cassette subfamily G member 5)
- SIX1 (SIX homeobox 1)
- PCSK9 (proprotein convertase subtilisin/kexin type 9)
- EYA1 (EYA transcriptional coactivator and phosphatase 1)
- ABCG8 (ATP binding cassette subfamily G member 8)
- LDLR (low density lipoprotein receptor)
- ATF6 (activating transcription factor 6)
- PCK1 (phosphoenolpyruvate carboxykinase 1)

Link: https://www.disgenet.org/browser/0/1/0/C4021796
